GOBP_CELL_PROLIFERATION_INVOLVED_IN_KIDNEY_DEVELOPMENT
Mus musculus, MSigDB 2026.2.Mm, GO biological process

cell proliferation involved in kidney development

Exact source: GO:0072111

Members (23):
Ifng, Bmp2, C3, Serpinb7, Myc, Cflar, C3ar1, Itgb3, Bmp7, Wt1, Osr1, Il6ra, Pdgfb, Pdgfrb, Lin28a, Pdgfd, Shh, Gpc3, Egr1, Bmp4, Ptch1, Stat1, Flcn
